ATP6V0D1 (Homo sapiens): relations recorded in MSigDB transcription factor motif sets

ATP6V0D1 has its expression controlled by E4F1; IRF1; MEIS1; NRF1; REPIN1; SREBF1; TCF3.